Set: nuclear exosome (RNase complex) (GO:0000176)
Species: Saccharomyces cerevisiae
Database: YeastEnrichr library GO Cellular Component 2018
Set type: genes annotated to a Gene Ontology cellular component

Genes (15):
- CSL4 (exosome non-catalytic core subunit CSL4)
- DIS3 (exosome catalytic subunit DIS3)
- KAP95 (karyopherin beta)
- LRP1 (Lrp1p)
- MPP6 (Mpp6p)
- MTR3 (exosome non-catalytic core subunit MTR3)
- RRP4 (exosome non-catalytic core subunit RRP4)
- RRP40 (exosome non-catalytic core subunit RRP40)
- RRP42 (exosome non-catalytic core subunit RRP42)
- RRP43 (exosome non-catalytic core subunit RRP43)
- RRP45 (exosome non-catalytic core subunit RRP45)
- RRP46 (exosome non-catalytic core subunit RRP46)
- RRP6 (exosome nuclease subunit RRP6)
- SKI6 (exosome non-catalytic core subunit SKI6)
- SRP1 (karyopherin alpha)
